GMP salvage
Dictyostelium discoideum, Gene Ontology annotations

Any process which produces guanosine monophosphate from derivatives of it, without de novo synthesis.

Identifier: GO:0032263
Parent terms: is a GMP biosynthetic process; is a purine ribonucleotide salvage
Aspect: biological process
Evidence codes: IBA biological aspect of ancestor

Genes annotated directly (1):
- hprT (hypoxanthine phosphoribosyltransferase): involved in, IBA
